Organism: Mus musculus
Source: DIANA-TarBase v9

Targets supported by HITS-CLIP (23):
Ankfy1, Atg16l1, B4galt1, Bpnt2, Calm3, Cldn4, Dynll2, Eri1, Far1, Klhl24, Med28, Mrfap1, Neurl4, Npat, Pfas, Pmm2, Rnf20, Scd2, Slc2a1, Stat2, Thoc1, Tnfrsf10b, Ube2o

microRNA: mmu-miR-3473h-5p
